# CREBL2 (cAMP responsive element binding protein like 2)

Organism: Homo sapiens
Source: ChEA3 tissue library, upper GI
Content: genes co-expressed with the factor in samples of this tissue

Co-expressed genes (300):
JAML, AC090960.1, ELOCP3, RP11-56H16.1, RP11-347H15.5, RP11-288E14.2, ADRA2C, IMMP1LP1, RPL5P6, TTBK1, MUSK, CXADRP3, CELA3B, RHOQP1, CH17-125A10.1, MORF4, RP3-406A7.3, ACTG1P14, UBE2F-SCLY, CD300A, HAPLN4, RAD51AP2, PTGES3L-AARSD1, RP3-486D24.1, CDC42EP5,
TRIM34, BCL7B, RPL21P131, MS4A7, PARP3, NPAT, C1QA, ZNF132, C1QC, DNM2, HLA-DMB, HIGD1A, RP11-760D2.7, SGK1, C3AR1, SMARCE1P6, HLA-DRB1, METTL27, LGMN, C1QB, INPP5D, RP11-254B13.4, SSR1, HLA-DMA, TIRAP,
MAFB, RP11-536C10.1, RSAD1, CSF1R, ZNF180, PPP2R3A, CD4, RPH3AL, AGL, POU2F2, CSGALNACT2, CTNNA3, HLA-DPA1, SPNS3, VPS41, RPL3P3, MGAT4A, IL10RA, HLA-DRB3, AC093166.1, GPR155, MTND1P8, RP11-57C19.2, SRGN, RTN4RL2,
RPS20P35, VDAC1P4, CD74, CLIC2, AIF1, NISCH, CTD-2550O8.7, ARHGEF37, SERINC1, CDC42BPB, RASD1, FBXL14, HLA-DRA, KLHL12, OGG1, HLA-DRB4, CD200R1, MAF, TLR8, ZC3H12C, RGS1, DOK2, DHX8, FTL, AFTPH,
TPT1, MS4A6A, RP4-778K6.1, ZHX3, CAMK2G, AC079834.1, CYBB, C19orf84, RP11-474D14.2, DRAM2, TUBBP2, NSG2, BANF1P3, UQCRBP1, IGSF11, SYVN1, FBXW2, ARRDC2, FRAT1, CEBPB, LILRB2, RNASE6, RP11-244J10.1, F13A1, NCOR2,
SERPINA3, PARVG, PCDHGC5, WAS, RPS27P15, CCR2, IGHV3-13, FYB1, HLA-DPB1, RP11-320L11.2, CNOT6LP1, NAIP, ALG12, TNFRSF1B, OPN1SW, CD14, AP000654.5, HOXD1, DNM1L, NRROS, EPB41L3, WBP1L, BDH2P1, EEF1GP1, YME1L1P1,
RP5-1119A7.11, RMDN3, RP11-261C10.8, RP5-972B16.2, DYNLL1P3, HCLS1, DNAJA4, CTD-2501B8.1, LAPTM5, PTPRC, CTAGE9, MAP3K8, WIPF1, CREG1, DNAJC19P9, DUSP16, PGAM4, RP11-40B20.1, DCAF5, RP11-215A21.2, MED22, PRKCB, CD86, FOLR2, FKBP4P6,
ASIP, STAB1, ABCC1, IL13RA1, RP11-972K6.1, CSNK2A3, HLA-DQB1, MEF2D, MNDA, RP11-1217F2.9, SUPT7L, GNS, GTF2IP7, SESN1, TGOLN2, SEMA3E, CST3, TYROBP, CHPF2, B3GNT2, SYS1-DBNDD2, RP11-255B23.1, CLEC4G, ITPR2, BCKDK,
PPP1R3D, RAB6A, CDK18, NXPH3, RP11-760D2.13, RGL4, CTD-2312P21.1, ZER1, ATP8B4, HSF2BP, DCAF1, OTULINL, STT3B, TBC1D9, CHIA, PNPLA3, DHX40P1, YWHAZP3, RP11-51L5.7, SCARA5, KLHL31, PREX1, RPL21P123, RAB43P1, NCF2,
CXorf38, ITGB2, ACSL5, AP5M1, FAM228A, RP1-232L22__B.1, CAB39, CCDC158, RHOB, TMEM171, ITGAM, BMS1P16, RP11-343B5.1, CHP1, CD180, ANKRD33B, USP44, SIGLEC1, CXCL16, TNFSF13B, ADAMTS1, HRCT1, GHDC, CEP112, THEMIS2,
VSIG1, DNAJC13, ABCA5, NEDD4L, MEPCE, RUBCN, GLUL, GNMT, MRC1, SLC43A2, ZNF358, RPRD2, RP5-828K20.1, SLC1A7, CD70, CTD-2192J16.24, PHETA1, DRAM1, DECR1, AC069063.2, FERMT3, ZBTB12BP, TMEM107, AC087762.1, IGHV3-52,
RP11-5A11.2, PIM3, LAIR1, CTD-2355J17.2, GRPEL2P2, ENAH, COTL1P2, SLC9A3, ARL5AP4, ELK2AP, CASZ1, CTB-158E9.2, FPR1, RP11-125H8.1, SLC25A38P1, TNFSF12-TNFSF13, GMCL1, CLP1, UBE2Q2P10, KRASP1, FAM222A, IGLC7, TBXAS1, CICP19, AKR1C5P
